Phenotype: RNA catabolic process
Species: Danio rerio
Database: ZFIN single-gene phenotypes, by affected structure or process
Description: The chemical reactions and pathways resulting in the breakdown of RNA, ribonucleic acid, one of the two main type of nucleic acid, consisting of a long, unbranched macromolecule formed from ribonucleotides joined in 3',5'-phosphodiester linkage.
Identifier: GO:0006401
Synonyms: RNA breakdown; RNA catabolism; RNA degradation
Parent terms: is a RNA metabolic process; is a nucleic acid catabolic process
Child terms with annotated genes: mRNA catabolic process (6); rRNA catabolic process (1)
Aspect: biological process

Genes whose perturbation gives this phenotype (1):
- ythdf2 (YTH N6-methyladenosine RNA binding protein F2): (process quality) ythdf2<ch200> (AB) ZDB-PUB-170214-2

Further genes annotated to more specific terms (7):
hbs1l, dmrt2a, eftud2, upf1, celf1, tbp, rnaset2
